# cytosol (part 3 of 5)

Organism: Arabidopsis thaliana
Source: Gene Ontology annotations
Aspect: cellular component
Evidence codes: HDA high-throughput direct assay; IBA biological aspect of ancestor; IDA direct assay; IEA electronic annotation; IMP mutant phenotype; IPI physical interaction; ISM sequence model; ISS sequence or structural similarity; NAS non-traceable author statement; RCA reviewed computational analysis; TAS traceable author statement

The part of the cytoplasm that does not contain organelles but which does contain other particulate matter, such as protein complexes.

Genes annotated directly, continued:
- CAD1: located in, HDA PMID:25293756; IDA PMID:20304971
- CAD5: located in, HDA PMID:25293756
- CAD9 (cinnamyl alcohol dehydrogenase 9): located in, HDA PMID:25293756
- CAM2: located in, HDA PMID:28887381
- CAM3: located in, HDA PMID:28887381
- CAM4: located in, HDA PMID:25293756
- CAM5: located in, HDA PMID:25293756
- CAM6: located in, HDA PMID:25293756
- CAM7: located in, HDA PMID:28887381
- CAM9: located in, IDA PMID:20627089
- CAO: located in, HDA PMID:28887381
- CAT1: located in, HDA PMID:25293756
- CAT2: located in, HDA PMID:25293756
- CAT3: located in, HDA PMID:25293756; IDA PMID:32330424
- CB5-C (cytochrome B5 isoform C): located in, HDA PMID:28887381
- CBL1: located in, HDA PMID:28887381
- CBL3: located in, HDA PMID:28887381
- CBL6: located in, HDA PMID:28887381
- CBSX3: located in, HDA PMID:25293756
- CCB1: located in, HDA PMID:28887381
- CCD1: located in, HDA PMID:28887381
- CCH: located in, HDA PMID:25293756; HDA PMID:28887381
- CCL: located in, HDA PMID:28887381
- CCOAMT: located in, TAS PMID:9484457
- CCoAOMT1: located in, HDA PMID:25293756; TAS PMID:9484457
- CCP2: located in, HDA PMID:25293756
- CCR1: located in, HDA PMID:25293756
- CDA1: is active in, IBA | located in, IDA PMID:27208239; IEA; ISS PMID:10024464
- CDC48: is active in, IBA | located in, HDA PMID:25293756; HDA PMID:28887381; IDA PMID:30792274; IEA
- CDI: is active in, IBA | located in, IDA PMID:22569258; IEA
- CDKB2;2: located in, HDA PMID:25293756
- CDPK2: located in, IDA PMID:23449501
- CDPK6: located in, HDA PMID:28887381
- CEN2: located in, HDA PMID:28887381
- CER10: located in, HDA PMID:28887381
- CER7: located in, HDA PMID:28887381
- CHL: located in, HDA PMID:28887381
- CHL-CPN10: located in, HDA PMID:28887381
- CHLI1: located in, HDA PMID:28887381
- CHLM: located in, HDA PMID:28887381
- CHR11: located in, HDA PMID:28887381
- CHUP1: located in, HDA PMID:28887381
- cICDH: located in, NAS PMID:20199623; HDA PMID:25293756; IEA
- CINV1: located in, IDA PMID:17220200; HDA PMID:25293756; IEA
- CINV2: located in, NAS PMID:19470642; IEA
- CIP1: located in, HDA PMID:25293756
- CIPK21: located in, IDA PMID:26198257
- CIPK23: located in, IDA PMID:17922773
- CKB1: located in, IDA PMID:16926165; IEA
- CKB2: located in, IDA PMID:16926165; IEA
- CKB3: located in, IDA PMID:16926165; IEA
- CKB4: located in, IDA PMID:16926165; IEA
- CLPR4 (CLP protease R subunit 4): located in, HDA PMID:28887381
- CM1: located in, TAS PMID:9291097
- CML43: is active in, IDA PMID:24102643
- COR15A: located in, HDA PMID:25293756
- COR15B: located in, HDA PMID:25293756; HDA PMID:28887381
- COR47: located in, HDA PMID:25005920; HDA PMID:25293756
- CORI3: is active in, IBA | located in, HDA PMID:25293756; HDA PMID:28887381
- CP1: located in, IDA PMID:9678579; IEA
- CP12-1: located in, HDA PMID:25293756; HDA PMID:28887381
- CP12-2: located in, HDA PMID:28887381
- CP29: located in, HDA PMID:28887381
- CP33: located in, HDA PMID:28887381
- CPFTSY: located in, HDA PMID:28887381
- cpHsc70-1: located in, HDA PMID:28887381
- CPK13: located in, HDA PMID:28887381
- CPK21: located in, HDA PMID:28887381
- CPK32: located in, HDA PMID:28887381
- CPK5: located in, HDA PMID:25293756
- CPK6: located in, HDA PMID:25293756
- CPK9 (calmodulin-domain protein kinase 9): located in, HDA PMID:28887381
- CPN10: located in, HDA PMID:25293756
- CPSUFE: located in, HDA PMID:28887381
- CRB: is active in, IBA | located in, HDA PMID:25293756
- CRCK2: located in, HDA PMID:28887381
- CRK10: located in, HDA PMID:28887381
- CRK14: located in, HDA PMID:28887381
- CRK15: located in, HDA PMID:28887381
- CRK6: located in, HDA PMID:28887381
- CRR6: located in, HDA PMID:25293756
- CRY1: located in, HDA PMID:28887381
- CSD1: located in, TAS PMID:12028573; IDA PMID:20406884; HDA PMID:25293756; IEA
- CSI1: located in, HDA PMID:25293756
- CSP41A: is active in, IBA | located in, HDA PMID:28887381
- CSY2: located in, HDA PMID:28887381
- CSY3: located in, HDA PMID:25293756
- CSY5: located in, HDA PMID:28887381
- CT-BMY: located in, HDA PMID:28887381
- CXE12 (alpha/beta-Hydrolases superfamily protein): located in, HDA PMID:25293756; HDA PMID:28887381
- CXE13: located in, HDA PMID:28887381
- CXE5: located in, HDA PMID:25293756
- CXXS1: is active in, IBA | located in, IDA PMID:18384502
- CXXS2: is active in, IBA | located in, IDA PMID:18384502
- CYN: located in, HDA PMID:25293756; HDA PMID:28887381
- CYP38: located in, HDA PMID:28887381
- CYP5 (cyclophilin 5): located in, IDA PMID:10715321
- CYP706A4: located in, HDA PMID:28887381
- CYP706A6 (cytochrome P450, family 706, subfamily A, polypeptide 6): located in, HDA PMID:28887381
- CYP709B2 (cytochrome P450, family 709, subfamily B, polypeptide 2): located in, HDA PMID:28887381
- CYP71B23: located in, HDA PMID:28887381
- CYP72A15: located in, HDA PMID:28887381
- CYP72A8: located in, HDA PMID:28887381
- CYP82C4: located in, IDA PMID:38016103
- CYP83A1: located in, HDA PMID:28887381
- CYP89A9: located in, HDA PMID:28887381
- CYP94D2: located in, HDA PMID:28887381
- CYP97B3: located in, HDA PMID:28887381
- CYP98A3: located in, HDA PMID:28887381
- CYS1: located in, HDA PMID:25293756
- CYSB: located in, HDA PMID:25293756; HDA PMID:28887381
- CYSC1: located in, HDA PMID:25293756
- CYSD1: located in, HDA PMID:25293756
- CYSD2: located in, HDA PMID:25293756
- CYT1: located in, IDA PMID:23424245
- CYTC-1: located in, HDA PMID:25293756
- CYTC-2: located in, HDA PMID:28887381
- D-CDES: is active in, IBA | located in, HDA PMID:25293756
- DABB1 (dimeric A/B barrel domainS-protein 1): located in, IDA PMID:18674644; IEA
- DAYSLEEPER: located in, HDA PMID:25293756; HDA PMID:28887381
- DBP1: located in, IDA PMID:22021419
- DCF: located in, IDA PMID:22158675; HDA PMID:28887381
- DCL4: located in, HDA PMID:25293756
- DDB1A: located in, IDA PMID:26147561; HDA PMID:28887381
- DDB1B: located in, HDA PMID:28887381
- DDI1: located in, HDA PMID:25293756; HDA PMID:28887381; IEA
- DEG1 (DegP protease 1): located in, HDA PMID:28887381
- DEG2: located in, HDA PMID:28887381
- DEG5: located in, HDA PMID:28887381
- DEX1: located in, HDA PMID:28887381
- DFD: is active in, IBA | located in, IDA PMID:11752472
- DGAT3: located in, IDA PMID:22760209
- DHAR1: located in, HDA PMID:25293756; IDA PMID:28381499; IDA PMID:32205453; IEA
- DHAR2: located in, HDA PMID:25293756; IDA PMID:28381499; IDA PMID:32205453; IEA
- DIN10: located in, HDA PMID:25293756
- DIN11: located in, IDA PMID:38619227; IEA
- DIP2: located in, IDA PMID:22021419
- DJ1A: located in, IDA PMID:20406884; HDA PMID:25293756; HDA PMID:28887381; IEA
- DJ1D: located in, HDA PMID:25293756; HDA PMID:28887381
- DJ1F: located in, HDA PMID:28887381
- DL1E: located in, HDA PMID:28887381
- DL3: located in, IDA PMID:18612642
- DPE2 (disproportionating enzyme 2): located in, IDA PMID:14996213; HDA PMID:28887381; IEA
- DRP3A: located in, IDA PMID:18539750
- DRT102: located in, HDA PMID:25293756; HDA PMID:28887381
- DSK2: is active in, IBA | located in, IDA PMID:23336935; IEA
- DWF1: located in, HDA PMID:28887381
- E1 ALPHA: located in, HDA PMID:25293756
- ECIP1: located in, HDA PMID:28887381; IDA PMID:29084871; IEA
- ECP63: located in, HDA PMID:25005920
- ECR1: located in, HDA PMID:25293756
- ECT2: located in, HDA PMID:28887381
- EDA10: located in, HDA PMID:25293756; IEA
- EDA36: located in, HDA PMID:28887381
- EDR1: located in, IDA PMID:21343429
- EDS1: located in, IDA PMID:16040633
- eEF-1Bb1: is active in, IBA | located in, IDA PMID:22272350; HDA PMID:25293756
- EFE: located in, HDA PMID:25293756
- EIF3A: is active in, IBA | located in, HDA PMID:28887381
- EIF3C: located in, HDA PMID:28887381
- EIF3E (eukaryotic translation initiation factor 3E): located in, HDA PMID:28887381
- EIF3G1: located in, HDA PMID:28887381
- EIF4A-2: located in, HDA PMID:25293756
- EIF4A-III: located in, HDA PMID:28887381
- EIF4A1: located in, HDA PMID:28887381
- EIF4B1: located in, HDA PMID:28887381
- EIF4E: located in, HDA PMID:28887381
- eIF6A: is active in, IBA | located in, IDA PMID:21098678; HDA PMID:28887381
- eIF6B: is active in, IBA | located in, IDA PMID:21098678
- ELF5A-3: located in, HDA PMID:25293756
- ELM1: located in, HDA PMID:25293756
- ELO3: located in, IDA PMID:22404109
- EM1: located in, HDA PMID:25005920
- emb1027: located in, HDA PMID:25293756; HDA PMID:28887381
- EMB1075 (Pyridoxal phosphate (PLP)-dependent transferases superfamily protein): is active in, IBA | located in, IDA PMID:22489147; IEA
- EMB1080: located in, HDA PMID:28887381
- EMB1290: located in, HDA PMID:28887381
- emb1644: located in, HDA PMID:25293756
- emb2171: located in, HDA PMID:28887381
- emb2386: located in, IDA PMID:29877633
- emb2458: located in, HDA PMID:28887381
- EMB2719 (PAM domain (PCI/PINT associated module) protein): located in, HDA PMID:25293756
- emb2738: located in, HDA PMID:28887381
- emb2742: located in, IDA PMID:30030857
- EMB2753: located in, IDA PMID:26184543
- EMB2766: located in, HDA PMID:28887381
- EMB2804: located in, IDA PMID:16928693
- EMB2816: located in, HDA PMID:25293756
- EMB3119: located in, HDA PMID:28887381
- EMB3126: located in, HDA PMID:28887381
- ENOC: located in, HDA PMID:25293756
- ENODL2: located in, HDA PMID:28887381
- ENP (Phototropic-responsive NPH3 family protein): is active in, IBA | located in, IDA PMID:21490067; IEA
- EOL1: located in, HDA PMID:28887381
- ERD10: located in, HDA PMID:25005920; HDA PMID:25293756
- ERD14: located in, HDA PMID:25005920; HDA PMID:25293756
- ERD15: located in, HDA PMID:25293756; HDA PMID:28887381
- ERD2: located in, HDA PMID:25293756
- ERF1-3: is active in, IBA | located in, HDA PMID:28887381
- ERMO2: located in, IDA PMID:19933202
- ESM1: located in, HDA PMID:28887381
- ESR1: located in, IDA PMID:19369397
- ETFQO: located in, HDA PMID:28887381
- EXO70A1: located in, IDA PMID:19895414; IDA PMID:21193573; IEA
- EXO70B1: located in, IDA PMID:21193573
- EXO70B2: located in, IDA PMID:19895414; IDA PMID:21193573
- EXO70C2: located in, IDA PMID:19895414
- EXO70D1: located in, IDA PMID:21193573
- EXO70D2: located in, IDA PMID:19895414; IDA PMID:21193573
- EXO70E1 (exocyst subunit exo70 family protein E1): located in, IDA PMID:21193573
- EXO70E2 (exocyst subunit exo70 family protein E2): located in, IDA PMID:19895414; IDA PMID:21193573
- EXO70F1: located in, IDA PMID:21193573
- EXO70G1: located in, IDA PMID:19895414
- EXO70H1: located in, IDA PMID:19895414
- EXO70H7 (exocyst subunit exo70 family protein H7): located in, IDA PMID:19895414
- EXO84B: located in, IDA PMID:19895414; IEA
- FAB1: located in, HDA PMID:25293756
- FAD7: located in, HDA PMID:28887381
- FAP1: located in, HDA PMID:28887381
- FBA4: is active in, IBA | located in, HDA PMID:25293756; IEA
- FBA5: is active in, IBA | located in, HDA PMID:25293756; HDA PMID:28887381; IEA
- FBA6: is active in, IBA | located in, HDA PMID:25293756; IEA
- FBA8: is active in, IBA | located in, IDA PMID:12953116; HDA PMID:25293756; HDA PMID:28887381; IEA
- FBP: is active in, IBA | located in, HDA PMID:25293756
- FBR12: located in, HDA PMID:25293756
- FDH (formate dehydrogenase): located in, HDA PMID:25293756
- FER3: located in, HDA PMID:28887381
- Fes1A: located in, HDA PMID:28887381
- FH: located in, HDA PMID:28887381
- FIB: located in, HDA PMID:28887381
- FIB2: located in, HDA PMID:28887381
- FIB4: located in, HDA PMID:28887381
- FKBP12: located in, HDA PMID:25293756
- FKBP15-1 (FK506-binding protein 15 kD-1): located in, HDA PMID:28887381
- FLA10: located in, HDA PMID:28887381
- FLA2: located in, HDA PMID:28887381
- FLA8: located in, HDA PMID:28887381
- FLU: located in, HDA PMID:28887381
- FPS1: is active in, IBA | located in, HDA PMID:25293756
- FQR1: located in, HDA PMID:25293756
- FSD1: located in, HDA PMID:25293756; HDA PMID:28887381
- FtsHi1: located in, HDA PMID:28887381
- FTSZ2-2: located in, HDA PMID:28887381
- FUM1: located in, HDA PMID:28887381
- FUM2: located in, IDA PMID:20202172; HDA PMID:25293756; IEA
- FVE: located in, HDA PMID:25293756
- FZF: is active in, IBA | located in, IDA PMID:29382692
- G4 (UbiA prenyltransferase family protein): located in, HDA PMID:28887381
- G6PD5: is active in, IBA | located in, IDA PMID:17993547; IEA; ISS PMID:15634201
- G6PD6: is active in, IBA | located in, IDA PMID:17993547; IEA; ISS PMID:15634201
- GAD2: is active in, IBA | located in, HDA PMID:25293756
- GALK: is active in, IBA | located in, HDA PMID:25293756
- GAMMA CAL2: located in, HDA PMID:28887381
- GAPA: located in, HDA PMID:28887381
- GAPC1: is active in, IBA | located in, TAS PMID:15533878; HDA PMID:25293756; IDA PMID:32651385
- GAPC2: is active in, IBA | located in, TAS PMID:15533878; IDA PMID:24130194; HDA PMID:25293756; IDA PMID:32651385
- GBF3: located in, IDA PMID:9193069
- GC6: located in, HDA PMID:28887381
- GDCH: located in, HDA PMID:25293756
- GDH3: located in, HDA PMID:28887381
- GDI1: is active in, IBA | located in, HDA PMID:25293756; HDA PMID:28887381
- GDI2: is active in, IBA | located in, HDA PMID:25293756; HDA PMID:28887381
- GDPD5: located in, HDA PMID:25293756
- GEA6: located in, HDA PMID:25005920
- GF14 PHI: located in, HDA PMID:25293756
- GGP1: is active in, IBA | located in, IDA PMID:21712415; IEA
- GGP3: is active in, IBA | located in, IDA PMID:21712415
- GGPS1: located in, IDA PMID:27707890
- GGT1: located in, HDA PMID:25293756
- GHS1 (Ribosomal protein S21 family protein): located in, HDA PMID:28887381
- GLB1: is active in, IBA | located in, HDA PMID:28887381
- GLDP1: located in, HDA PMID:25293756
- GLDP2: located in, HDA PMID:25293756
- GLN1.3: located in, TAS PMID:10482686; HDA PMID:25293756
- GLN1;4: located in, NAS PMID:16338958
- GLX1: located in, HDA PMID:25293756
- GLY2: located in, HDA PMID:28887381
- GLYR1 (glyoxylate reductase 1): is active in, IBA | located in, IDA PMID:18495639; IDA PMID:22309191; HDA PMID:25293756; HDA PMID:28887381; 1 more
- GME: located in, HDA PMID:25293756
- GN (sec7 domain-containing protein): located in, IDA PMID:30362633; IEA
- GOX1: located in, HDA PMID:25293756
- GOX2: located in, HDA PMID:25293756
- GPDHC1: is active in, IBA | located in, IDA PMID:16415206; IEA
- GPX2: is active in, IBA | located in, NAS PMID:14617062; IDA PMID:20406884; HDA PMID:25293756; IEA
- GPX3: is active in, IBA | located in, HDA PMID:28887381
- GPX4 (glutathione peroxidase 4): located in, NAS PMID:14617062; HDA PMID:28887381
- GPX5 (glutathione peroxidase 5): located in, HDA PMID:28887381
- GPX6: is active in, IBA | located in, TAS PMID:14617062; IDA PMID:28102911; HDA PMID:28887381
- GPX8 (glutathione peroxidase 8): located in, IDA PMID:22773682
- GR: located in, HDA PMID:28887381
- GR-RBP2: located in, HDA PMID:25293756; HDA PMID:28887381
- GR-RBP5: located in, HDA PMID:25293756
- GR1: located in, HDA PMID:28887381
- GRF1: located in, HDA PMID:25293756; HDA PMID:28887381
- GRF10: located in, HDA PMID:25293756
- GRF2: located in, HDA PMID:25293756
- GRF3: located in, HDA PMID:25293756
- GRF5: located in, HDA PMID:25293756
- GRF6: located in, IDA PMID:15592873; HDA PMID:25293756
- GRF7: located in, HDA PMID:25293756; HDA PMID:28887381
- GRF8: located in, HDA PMID:25293756
- GRF9: located in, HDA PMID:25293756; HDA PMID:28887381
- GRL: is active in, IDA PMID:36797349
- GRP2: located in, HDA PMID:25293756; IDA PMID:29877633
- GRP2B: located in, IDA PMID:21282328; HDA PMID:25293756
- GRP4: located in, HDA PMID:25293756
- GRP7: located in, HDA PMID:25293756
- GRX4: located in, HDA PMID:25293756; HDA PMID:28887381
- GRXC1: located in, IDA PMID:38394181
- GRXC2: located in, IDA PMID:38394181
- GRXS17: is active in, IBA | located in, HDA PMID:28887381
- GS1 (Haloacid dehalogenase-like hydrolase (HAD) superfamily protein): located in, HDA PMID:25293756
- GSA1: located in, IDA PMID:29877633
- GSA2: located in, HDA PMID:28887381
- GSH1: located in, HDA PMID:25293756
- GSH2: is active in, IBA | located in, IDA PMID:15610346; TAS PMID:8612643
- GSL10: located in, HDA PMID:28887381
- GSNAP: located in, HDA PMID:28887381
- GSR 1: located in, TAS PMID:10482686; HDA PMID:25293756
- GSR2: located in, TAS PMID:10482686; HDA PMID:25293756
- GSTF10 (glutathione S-transferase PHI 10): located in, HDA PMID:25293756; IEA
- GSTF2: located in, HDA PMID:25293756; HDA PMID:28887381; IEA
- GSTF3: located in, HDA PMID:25293756; IEA
- GSTF6: located in, HDA PMID:25293756; IEA
- GSTF7: located in, HDA PMID:25293756; IEA
- GSTF8: located in, HDA PMID:28887381; IEA
- GSTF9: located in, HDA PMID:25293756; IEA
- GSTL2: located in, HDA PMID:28887381
- GSTL3: located in, HDA PMID:25293756; IEA
- GSTU13: located in, HDA PMID:25293756; IEA
- GSTU16: located in, HDA PMID:25293756; IEA
- GSTU19: located in, HDA PMID:25293756; IEA
- GSTU20: located in, HDA PMID:25293756; IDA PMID:29877633; IEA
- GSTU24: located in, HDA PMID:25293756; IEA
- GSTU5: located in, HDA PMID:25293756; IEA
- GTR1: located in, HDA PMID:28887381
- HAI1: located in, IDA PMID:22198272
- HAP6 (ribophorin II (RPN2) family protein): located in, HDA PMID:28887381
- HB1: located in, HDA PMID:25293756
- HB2: located in, HDA PMID:25293756; HDA PMID:28887381
- HCD1: located in, IDA PMID:18657232
- HCEF1: is active in, IBA | located in, HDA PMID:28887381
- HCF101: located in, HDA PMID:28887381
- HCS1: located in, IDA PMID:18156294; IEA
- HDA14: located in, IDA PMID:22404109
- HDA9: located in, IDA PMID:28663238; IEA
- HDH: located in, HDA PMID:25293756
- hemf2 (Coproporphyrinogen III oxidase): located in, HDA PMID:28887381
- HFR1: located in, IDA PMID:21692804
- HINT4: located in, HDA PMID:28887381
- HIP1: located in, HDA PMID:25293756; HDA PMID:28887381
- HIR2: located in, HDA PMID:28887381
- HIS4: located in, HDA PMID:28887381
- HIT3: located in, HDA PMID:28887381
- HMGA (high mobility group A): colocalizes with, IDA PMID:17114349
- HMGB1: located in, IDA PMID:17114349
- HMGB5: colocalizes with, IDA PMID:17114349
- HMT2: located in, HDA PMID:25293756
- HOG1: is active in, IBA | located in, HDA PMID:25293756; HDA PMID:28887381
- HOL1: located in, HDA PMID:25293756; HDA PMID:28887381
- HOL2: located in, HDA PMID:28887381
- HOL3: located in, IDA PMID:29877633
- Hop2: located in, HDA PMID:25293756
- Hop3: located in, HDA PMID:28887381
- HOT5: is active in, IBA | located in, HDA PMID:25293756
- HPR: is active in, IBA | located in, HDA PMID:25293756
- HPR3: colocalizes with, IDA PMID:30233632
- HS1: located in, HDA PMID:25293756; HDA PMID:28887381
- HSBP: is active in, IBA | located in, IDA PMID:20388662; IDA PMID:20657173; HDA PMID:25293756; HDA PMID:28887381; 1 more
- HSC70-1: located in, TAS PMID:11402207; IDA PMID:21418353; HDA PMID:25293756; IDA PMID:32573848
- HSP17.6A: located in, TAS PMID:11576425
- HSP60 (heat shock protein 60): is active in, IBA | located in, IDA PMID:17883376; HDA PMID:28887381
- HSP60-2: is active in, IBA | located in, HDA PMID:25293756
- HSP60-3A (heat shock protein 60-3A): is active in, IBA | located in, HDA PMID:28887381
- HSP70: located in, TAS PMID:11402207; HDA PMID:25293756; IEA
- Hsp70-15: is active in, IBA | located in, IDA PMID:21418353; HDA PMID:25293756; IEA
- Hsp70-2: located in, TAS PMID:11402207; IDA PMID:21418353; HDA PMID:25293756; IEA
- Hsp70b: located in, TAS PMID:11402207; HDA PMID:25293756
- HSP81-3: is active in, IBA | located in, TAS PMID:20229063
- Hsp89.1 (HEAT SHOCK PROTEIN 89.1): is active in, IBA | located in, HDA PMID:28887381
- HSP90.1: is active in, IBA | located in, HDA PMID:25293756
- HSP91: is active in, IBA | located in, IDA PMID:21418353; HDA PMID:25293756; IEA
- HST: located in, HDA PMID:28887381
- HTA13: located in, HDA PMID:28887381
- HTA2: located in, HDA PMID:28887381
- HTB11: located in, HDA PMID:28887381
- HTB9: located in, HDA PMID:28887381
- IAR4: located in, HDA PMID:25293756
- IBR1: located in, HDA PMID:28887381
- IDH-III: located in, HDA PMID:25293756
- IDH-VI: located in, HDA PMID:25293756; HDA PMID:28887381
- IGMT1: located in, TAS PMID:9484457
- IGMT2: located in, TAS PMID:9484457
- IGMT3: located in, TAS PMID:9484457
- IGMT4: located in, TAS PMID:9484457
- IGMT5: located in, TAS PMID:9484457
- ILR2: located in, TAS PMID:12904214
- IMD1: located in, HDA PMID:25293756
- IMD2: located in, HDA PMID:25293756
- IMD3: located in, HDA PMID:25293756
- IMPA-2: located in, HDA PMID:28887381
- INT1: located in, HDA PMID:28887381
- iPGAM1: located in, HDA PMID:25293756
- iPGAM2: located in, HDA PMID:25293756; HDA PMID:28887381
- IPP1: located in, IDA PMID:18319397; IEA
- IPP2: located in, IDA PMID:18319397; IEA
- IPT2: located in, IDA PMID:14726522
- IPT4: located in, IDA PMID:14726522
- IQD29: located in, HDA PMID:25293756
- ISU1: located in, HDA PMID:28887381; IEA
- ISU2 (ISCU-like 2): located in, HDA PMID:28887381
- ISU3: located in, HDA PMID:28887381
- IVD: located in, HDA PMID:28887381
- J3: is active in, IBA | located in, HDA PMID:28887381
- JAL31: located in, HDA PMID:28887381
- JAL34 (Mannose-binding lectin superfamily protein): located in, HDA PMID:28887381
- JR1: located in, HDA PMID:28887381
- KAC1: located in, IDA PMID:20418504; IEA
- KAC2 (kinesin like protein for actin based chloroplast movement 2): located in, IDA PMID:20418504; IEA
- KAI2 (alpha/beta-Hydrolases superfamily protein): located in, HDA PMID:25293756; IEA
- KEA2: located in, HDA PMID:28887381
- KEU: located in, IDA PMID:11157980
- KIN1 (stress-responsive protein (KIN1) / stress-induced protein (KIN1)): located in, HDA PMID:25293756
- KIN10: located in, IDA PMID:24600465
- KIN2: located in, HDA PMID:25293756
- KIS: located in, HDA PMID:25293756
- KLCR1: located in, HDA PMID:28887381
- KNAT3: located in, IDA PMID:16463096
- KNAT4: located in, IDA PMID:16463096
- KUP3: located in, HDA PMID:28887381
- LACS6: located in, HDA PMID:28887381
- LAP1: located in, HDA PMID:25293756
- LARP1a: located in, IDA PMID:24332370; IEA
- LAZ1: located in, IDA PMID:20830211; IEA
- LBA1 (RNA helicase): located in, IDA PMID:22974464
- LEA: located in, HDA PMID:25005920
- LEA14: located in, HDA PMID:25005920
- LEA18: located in, HDA PMID:25005920
- LEA3: located in, HDA PMID:25005920
- LEA4-5: located in, HDA PMID:25005920
- LEA7: located in, HDA PMID:25005920; IEA
- LETM1: located in, HDA PMID:28887381
- LHCA2: located in, HDA PMID:28887381
- LHCA4: located in, HDA PMID:28887381
- LHCB2.3: located in, HDA PMID:28887381
- LHCB4.2: located in, HDA PMID:28887381
- LHCB5: located in, HDA PMID:28887381
- LIL3:1: located in, HDA PMID:28887381
- LKP2: is active in, IBA | located in, IDA PMID:15937324
- LNG1: is active in, IBA | located in, IDA PMID:17038516
- LNG2 (longifolia2): is active in, IBA | located in, HDA PMID:28887381
- LOG1: is active in, IBA | located in, IDA PMID:19837870; IEA
- LOG2: is active in, IBA | located in, IDA PMID:19837870; IEA
- LOG3: is active in, IBA | located in, IDA PMID:19837870; IEA
- LOG4: is active in, IBA | located in, IDA PMID:19837870; IEA
- LOG5: is active in, IBA | located in, IDA PMID:19837870; IEA
- LOG7 (Putative lysine decarboxylase family protein): is active in, IBA | located in, IDA PMID:19837870; IEA
- LOG8: is active in, IBA | located in, IDA PMID:19837870; IEA
- LOS1: is active in, IBA | located in, HDA PMID:25293756
- LOS2: located in, HDA PMID:25293756; IEA
- LOS4: located in, HDA PMID:28887381
- LOX2: located in, HDA PMID:28887381
- LPA19: located in, HDA PMID:25293756
- LPD1: located in, HDA PMID:28887381
- LRS1 (Transducin/WD40 repeat-like superfamily protein): located in, HDA PMID:28887381
- LSM1B: located in, HDA PMID:28887381
- LTA2: located in, HDA PMID:28887381
- LTA3: located in, HDA PMID:28887381
- LTI30: located in, HDA PMID:25005920; HDA PMID:25293756
- LTI78 (low-temperature-responsive protein 78 (LTI78) / desiccation-responsive protein 29A (RD29A)): located in, HDA PMID:25293756
- LTP5: located in, HDA PMID:28887381
- MAG1: located in, HDA PMID:25293756; HDA PMID:28887381
- MAG2 (RINT-1 / TIP-1 family): located in, IDA PMID:17194767
- MAKR1: located in, IDA PMID:26296798
- MAKR5: located in, IDA PMID:27354416; IEA
- MAP2B: located in, HDA PMID:28887381
- MAP65-2: located in, HDA PMID:28887381
- MAPKKK5: located in, IDA PMID:27679653; IEA
- MAPKKK7: is active in, IBA | located in, IDA PMID:16965555; HDA PMID:28887381
- MAPR2: located in, HDA PMID:25293756
- MAPR3: located in, HDA PMID:28887381
- MAT3: is active in, IBA | located in, HDA PMID:25293756
- MBD10: located in, HDA PMID:25293756
- MBF1A: located in, HDA PMID:25293756; HDA PMID:28887381
- MBF1B (multiprotein bridging factor 1B): located in, HDA PMID:25293756; HDA PMID:28887381
- MC4: located in, IDA PMID:21395887; HDA PMID:25293756; IEA
- MC5: located in, IDA PMID:37759555; IEA
- MDAR1: located in, HDA PMID:25293756; HDA PMID:28887381
- MDH: located in, HDA PMID:28887381
- MDHAR: located in, IDA PMID:16146528; HDA PMID:25293756; HDA PMID:28887381
- MEE14: is active in, IBA | located in, IDA PMID:26462908
- MEE34: located in, HDA PMID:28887381; IDA PMID:30576513
- MEE59: located in, HDA PMID:25293756
- MES10: located in, HDA PMID:25293756
- MFDX1: located in, HDA PMID:28887381
- MFDX2: located in, HDA PMID:28887381
- MFP1: located in, HDA PMID:28887381
- MFP2 (multifunctional protein 2): located in, HDA PMID:28887381
- MGL: located in, IDA PMID:17030798
- MK: is active in, IBA | located in, HDA PMID:25293756
- MLP28: located in, HDA PMID:25293756
- MLP328: is active in, IBA | located in, IDA PMID:21298397
- MLP423: located in, HDA PMID:25293756
- MLP43: located in, HDA PMID:25293756
- mMDH2: located in, HDA PMID:28887381
- MMT: located in, HDA PMID:25293756
- MMZ3: located in, HDA PMID:25293756
- MOS1: located in, HDA PMID:28887381
- MOS4: located in, HDA PMID:28887381
- MPK11: located in, HDA PMID:25293756
- MPK6: located in, HDA PMID:28887381
- MPK9: located in, IDA PMID:19910530
- MPPalpha: located in, HDA PMID:28887381
- MPPBETA: located in, HDA PMID:28887381
- MS2: is active in, IBA | located in, IDA PMID:15024005; HDA PMID:25293756; HDA PMID:28887381; IEA
- MSD1: located in, HDA PMID:25293756; HDA PMID:28887381
- MSH5: located in, HDA PMID:28887381
- MSRB2: located in, HDA PMID:28887381
- MSRB3: located in, HDA PMID:28887381
- MSRB7: located in, TAS PMID:17031545; IEA
- MSRB9: located in, TAS PMID:17031545; HDA PMID:28887381; IEA
- MST1: located in, HDA PMID:25293756
- MTACP-1: located in, HDA PMID:28887381
- mtACP2: located in, HDA PMID:25293756
- MTHFR1: is active in, IBA | located in, HDA PMID:25293756; IEA
- MTHFR2: is active in, IBA | located in, HDA PMID:25293756; HDA PMID:28887381
- mtHsc70-1: located in, HDA PMID:25293756
- MTHSC70-2: located in, HDA PMID:25293756
- mtLPD2: located in, HDA PMID:28887381
- MTN1: located in, HDA PMID:25293756
- MTO3: is active in, IBA | located in, HDA PMID:25293756; HDA PMID:28887381
- MUR1: located in, HDA PMID:25293756; HDA PMID:28887381
- MVD1: is active in, IBA | located in, HDA PMID:25293756; IEA
- MYA2: located in, HDA PMID:25293756
- MYB1 (myb domain protein 1): located in, IDA PMID:34489986
- MYB48: located in, HDA PMID:25293756
- MYB56 (myb domain protein 56): located in, IDA PMID:25343985; IEA
- NACA2: located in, HDA PMID:25293756; HDA PMID:28887381
- NACA3: located in, HDA PMID:25293756
- NAD-ME2: located in, HDA PMID:28887381

Identifier: GO:0005829
Parent terms: is a cellular anatomical structure; part of cytoplasm
Child terms with annotated genes: phosphopyruvate hydratase complex (3); chaperonin-containing T-complex (9); ribonucleoside-diphosphate reductase complex (2); cytosolic ribosome (328); cytosolic proteasome complex (1); ER membrane insertion complex (3); Las1 complex (1); molybdopterin adenylyltransferase complex (1); sulfurtransferase complex (5)
